Gene list: Very Long Chain Acyl-Coa Dehydrogenase Deficiency
Species: Homo sapiens
Database: Harmonizome dataset DisGeNET Gene-Disease Associations
Description: Very long-chain acyl-CoA dehydrogenase (VLCAD) deficiency (VLCADD) is an inherited disorder of mitochondrial long-chain fatty acid oxidation with a variable presentation including: cardiomyopathy, hypoketotic hypoglycemia, liver disease, exercise intolerance and rhabdomyolysis. (Orphanet Rare Disease Ontology, Orphanet_26793)
Link: https://www.disgenet.org/browser/0/1/0/C3887523
Set type: disease
Association: gene-disease associations curated from genetic association studies
Measurement: genetic association by data aggregation from genome-wide association and other genetic association studies

Genes (14):
ACADL, ACADVL, CHPT1, CPT1A, CPT1B, CPT2, LPIN1, MT1B, MTTP, PPARA, SLC25A20, SOCS3, TGM5, VWF
